Set: PMC5731705-pone.0189664.s003.xlsx-DN Vs Null-Gene
Species: Homo sapiens
Database: Enrichr library Rummagene signatures
Study: PMC5731705
Set type: gene sets mined from supplementary tables of open-access papers
Resource: https://rummagene.com/

Labelled down (852):
TNS3, SHISAL1, SPRY2, RPS6KA2, TNFAIP6, SMC1A, RBM3, CYB561, PLOD2, GRN, MCM7, COL5A3, ANKRD1, EXO1, KRT19, KRTAP1-3, LIG1, BPTF, CREBRF, STRA6, TIPARP, GULP1, PBXIP1, SLC43A3, OXTR,
RPL38, FMN2, AZI2, CPNE7, MCM5, MRPL24, TPP1, EMP3, SLC35F2, GLRX, GAR1, MMS22L, FEN1, G0S2, TIPIN, LHX9, TP53INP1, KDM6B, SMARCD3, ZMIZ1, SEMA3A, CDCP1, RBL1, MKX, TNFRSF1B,
TANC1, USP53, KDM5B, GPC4, PARP1, UBR7, HSPB1, PLAT, GCC2, CD47, PRSS23, H2BC13, MARCKSL1, DIP2B, CTAGE4, DACT1, PLEKHA5, TNXB, NEXN, HSPB8, ZBTB18, SCFD2, NIBAN2, NEU1, NISCH,
STEAP3, PTPRS, AK4P3, NT5E, CEACAM6, SIPA1L3, NATD1, KRTAP1-5, MMP11, ZKSCAN8, S100A10, HSD3B7, WDHD1, EPHX1, UNG, GINS1, SQSTM1, ASAH1, GPT2, ATXN2, ACE, SMPDL3A, MDM2, FBXO32, CAPRIN2,
ATF6B, PI4K2B, DSN1, ICAM1, ARL6IP6, SVEP1, SMPD1, CCNYL3, GINS2, SYNE3, RPS18, GNPNAT1, IFI44L, LMNB1, TSPO, SRPRB, IFT81, GBP2, ID1, MCMBP, CUL4B, KCNE4, BGN, DAAM1, AGPAT5,
PSG6, WNT2, EIF5AL1, PPL, SMARCA1, MID1, KCNJ15, PTPRN, DCTPP1, CRYAB, IL7R, RUVBL1, TNIK, ATP10D, PLEKHM1, ACSF2, UBE2T, SLFN11, CITED2, OXCT1, ANK2, PTPRJ, BTBD19, MCAM, WSB1,
GPNMB, UNC119B, SOCS3, ERRFI1, EMP2, MSH2, NABP1, FUCA1, SOX4, SFRP1, MEIS1, RMI2, CCNG2, LRP6, CUX1, MCM2, ANGPT1, ME1, HELLS, PSG1, CYC1, FOXF1, CCDC71L, PDE4B, JUNB,
RPS12, GDF15, PARP14, SELENOM, CDC45, NRG1, NINJ1, CCDC9B, SOCS1, ARMC9, KRT33A, LIMCH1, KCTD17, ZFP36, GSDME, APOE, CCL2, KIZ, CDC25A, POLA2, TFDP3, ZNF367, SECISBP2L, CLK1, PBX1,
CLU, TNFAIP2, HOXA13, CTPS1, STAM, RFC2, CCNE2, PLCG1, SEL1L3, CDCA7L, SLC29A1, BAZ2B, TSLIG3B, ATOSA, NR2F2, UAP1, RNASEH2A, EMG1, LMOD1, PCMT1, PCMTD1, FAXDC2, RGS4, WBP2, RRM2,
ATP6V1A, CCND3, ZNF281, LRRN4CL, IFITM1, RHOJ, PDLIM1, RPS29, IRS2, HSD11B1, PTGS2, TUG1, CTAGE9, SOS2, S100A6, SLC38A4, SSPN, RSPO3, RSRP1, ERGIC1, EML1, PNP, STEAP2, TTLL12, NCOA7,
MEX3B, CRIM1, BHMT2, NDUFB2, RBM24, SNRPB, IRAG1, L3MBTL3, E2F1, DRAM1, CDKN2D, SLC9A7, ARID2, PLEKHA2, GALNT5, GPM6B, THOP1, ANGPTL2, ITGA4, CALCOCO1, GABBR1, ZHX2, PTN, DUSP1, ADD3,
RAD51AP1, ALCAM, SOCS2, CCBE1, ANTXR1, ABCC9, AVPI1, CLIP3, CNTNAP1, SLC25A5, EIF1AY, MCM6, THBS4, ANGPTL4, ICMT, ZMYM2, MFAP5, ATOH8, ABHD4, MAD2L1, AMIGO2, SFRP2, ASF1B, SLC38A5, STEAP1,
FBLIM1, LACTB, NQO1, ELOVL6, CTAGE1, CHMP1B, DONSON, WNT5A, ACTC1, GDF10, VARS1, RPL7L1, SORT1, MCM10, RPL13, NTN4, TLE4, POLD3, MAN1A1, EIF4A3, CNN2, CNGA3, MANF, DUSP6, CBX5,
BDNF, PDLIM7, SLC38A6, B4GALT2, PTGDS, AJUBA, SPRY4, KREMEN1, HAS2, TUBA1B, BROX, LRRC8C, INHBA, GNG5B, ACVRL1, SNRPE, TBX3, TCF19, GALNT14, PTGES, RLF, RPL34, OAS2, EGR2, TNRC6A,
NECTIN1, H2AZ1, LYPD6, KIF26B, PAQR4, IFIT3, NDUFA3, EPAS1, PDGFRL, UBR4, DENND2B, ATF3, OSR1, PSG3, POLE3, GPX4, GPAM, MMP12, DNAJC9, MYL9, CCNG1, HSPB7, TGM2, UCK2, CCDC14,
ELN, RSPO4, MIA3, MOSPD1, TIPE3, SLC25A37, NXN, RPL39L, SLC19A1, ATXN1, GFRA1, ULK1, SEMA3D, CYGB, GBP3, ARRDC4, PHETA2, PKMYT1, KLHL24, SIM1, MYLK, JOSD1, FZD1, PARK7, FAT1,
MDK, FOSB, CARHSP1, LSM2, LAYN, FBL, OGDH, DTL, MX1, CEBPD, TCIM, CTBS, CFD, NASP, TGFB1, F3, STAT2, MCM4, COL15A1, PLAC9, REPIN1, RB1CC1, SLFN13, DENND2A, ST6GALNAC6,
GLMP, IL1B, AK4, ARHGAP22, HS6ST1, GRAMD1A, EEA1, LRP5, FAM180A, CLEC3B, CCNYL2, KRTAP1-1, RECQL4, PILRB, KAZN, ADAM15, ESCO2, NFAT5, PGPEP1, NCAM1, FZD2, ID3, DHRS3, CENPU, CDT1,
IFITM2, RPA1, CRLF1, NUDT1, MRTO4, FLT1, GNG5, TBKBP1, MRGPRF, IFRD1, KLF13, RIGI, UCHL1, TFDP1, BRCA1, FAP, RBPJ, ORC6, DPT, HELZ, COL7A1, CDCA4, PLK2, MARCHF6, GAS7,
GNPTAB, ITPR3, STC2, MEOX2, CAP2, IFIT1B, SEC61G, SPON1, ENPP1, MALL, F2RL2, FANCI, HMGA1, ADAMTS1, DNMT1, SULF1, STMN2, CCDC85A, LRR1, DUT, ERI1, MFGE8, GOLGB1, TONSL, PPAT,
SPECC1, ATF7IP, ELAPOR2, TLK1, FN3KRP, TENM3, MCM8, KMT2E, MCUB, TP53INP2, CH25H, SGMS2, MARCHF4, FOS, PRSS12, VPS41, ADH1A, ZC3H12A, LY96, TIMELESS, IER5L, PDE5A, RAC2, OSGIN1, POLR2A,
RAB8B, TRIP13, ALDH1A1, PRLR, PENK, SERINC2, ATAD2, HMOX1, LAMA2, TWIST2, CDCA7, IFIH1, COBLL1, TTYH3, VAMP5, PRXL2B, PTPRK, BDKRB2, TRHDE, EFNB1, MBNL2, HSPA2, GPRC5B, KRTAP1-4, GINS4,
AQP1, BMAL2, VSTM4, IER2, PSG4, ZNF827, GABRE, SNED1, CCN5, TRAPPC14, HIVEP1, TNIP1, SULF2, CPSF1, SERPINB7, EGR1, SCN9A, RHBDF2, MIA2, BOP1, ZKSCAN1, NECTIN2, ATP6V1E1, SHCBP1, PREX1,
HOXA11, ID2, GNAI1, NCAPG2, ADH1C, CYCS, MANBA, FNIP1, SHROOM3, UBA7, FCGRT, ADAMTS5, E2F8, ATP11A, MPDZ, IFIT2, DLST, MYO19, PSG8, COL4A2, NCLN, COL8A2, RPL22L1, AKIRIN2, ZNF292,
CCND1, NGFR, NOP16, FABP5P3, SLC1A4, FIGNL1, TFPI2, LGR4, IGF2R, FJX1, G6PD, TKT, NPM3, KCNMA1, WDR76, COMP, PRIM2, PMVK, COL4A1, PTPRM, S100A16, CEP95, MX2, EIF1AX, XAF1,
SEMA4B, UHRF1, LMO7, IFITM3, TALDO1, APH1A, SIPA1L1, CEACAM7, CDCA5, DUSP5, GPR153, OAS1, TK1, ADAM19, RASSF1, DYRK1B, CBLB, STEAP1B, TNXA, SRPX2, TBK1, EPHA2, LITAF, ETV5, CNN1,
PAK1, CLN6, LAMB3, FTL, PTDSS1, LDB1, CDK2, AKAP9, CHD6, MYBL2, TFAP2A, DKK1, RFC3, BCAS3, GBP1, SLC2A1, EHD3, ADCK2, TYRO3, TTC14, UMPS, TPST1, HINT3, TMEM42, PLEKHJ1,
FAT4, POLA1, FANCG, RARRES2, ELL2, FABP5, LCP1, GABARAPL1, STARD10, AKR1B1, VAC14, TUBA1C, CTSA, PUS1, CEACAM5, CDH2, PCNA, TSHZ1, GLI2, BDKRB1, KLF6, CYP26B1, ZFC3H1, MEIS2, ZWINT,
OSBPL8, SIX1, CDKN1B, TBL1XR1, LENG8, EREG, MCM3, CTAGE6, DMPK, SDF2L1, EMP1, ATP6V0A1, PSG7, MTHFD1, LACC1, LNX1, RPS21, MAPK8IP3, PSPH, LDB2, PRKG2, KLHL5, ADGRD1, IL6, CEACAM1,
HSD17B14, DAB1, TEX30, POLR2G, CPD, APOD, CTAGE8, UAP1L1, PAICS, LMNB2, ACTA2, OLFML2A, IFRD2, NEK7, PGAM5, SLC7A11, RPA2, ADH1B, SIX4, PLA2G4C, DDR1, SDC4, LUM, PRIM1, ZMYND19,
RSF1, CPT1C, DHCR24, SEMA5A, MEDAG, DDX60, R3HDM2, P3H2, TOMM40, POLD1, HERC6, CCNL1, OSTM1, IGFBP7, ABI3BP, REV3L, RRM1, ABCC3, APBB1IP, HNRNPAB, GGCT, GABARAPL3, CEMIP, HSBP1L1, GRIK2,
MN1, CLSPN, FUS, IDS, IFIT1, IK, HEXIM1, DYNC2H1, TCEA3, EGFL7, PCLAF, RGMB, ZSWIM6, ISCU, CAPG, CORO2B, PHF21A, YPEL5, SRRM2, POPDC3, NRN1, AGRN, CCNYL1, ZNF503, PDLIM2,
CSRP2, SIVA1, TOM1, YKT6, DCLK2, USP1, CENPQ, RASD1, POLE2, CHAF1B, DNMBP, TSPYL2, PNISR, IGFBP5, GBA1, RERE, EPHA5, PSG9, ORC1, EIF5A, MGARP, ARL4C, CTAGE15, MIF, CHAF1A,
ITIH5, CPXM1, BRIP1, VRK1, SEMA3F, DCAF5, SLC16A4, ITGA11, RHOQ, YPEL2, FADS3, GPRIN1, NPTX2, SLC6A6, ABCB10, CDC6, PDE1C, MYDGF, DCLRE1B, FKBP5, TMEM109, SEMA3B, S100A4, PPP1R3C, CREBZF,
RAD51, SATB1
